positive regulation of ephrin receptor signaling pathway
Homo sapiens, Gene Ontology annotations

Any process that activates or increases the frequency, rate or extent of ephrin receptor signaling pathway.

Identifier: GO:1901189
Synonyms: activation of Eph receptor signaling pathway; activation of Eph receptor signalling pathway; positive regulation of Eph receptor signaling pathway; positive regulation of Eph receptor signalling pathway; up regulation of Eph receptor signaling pathway; up regulation of Eph receptor signalling pathway
Parent terms: is a positive regulation of signal transduction; is a regulation of ephrin receptor signaling pathway
Regulates: positively regulates ephrin receptor signaling pathway
Aspect: biological process
Evidence codes: IEA electronic annotation; IGI genetic interaction; ISS sequence or structural similarity

Genes annotated directly (1):
- RBPJ (recombination signal binding protein for immunoglobulin kappa J region): involved in, ISS; IEA

Complexes and other annotated entities (1):
- Amyloid-beta protein 42 oligomeric complex: involved in, IGI with UniProtKB:Q03137 (occurs in hippocampal neuron; has input EPHA4; negatively regulates long-term synaptic potentiation) PMID:24658113
